# serotonin secretion, neurotransmission

Organism: Rattus norvegicus
Source: Gene Ontology annotations
Aspect: biological process
Evidence codes: IDA direct assay

The regulated release of serotonin by a cell, in which released serotonin acts as a neurotransmitter.

Genes annotated directly (1):
- Xbp1 (X-box binding protein 1): involved in, IDA PMID:16889758

Identifier: GO:0060096
Parent terms: is a serotonin secretion; is a neurotransmitter secretion
